PMC7970116 F3
Homo sapiens, Enrichr library PFOCR Pathways 2023

Study: PMC7970116
Set type: genes read from a pathway figure of a published paper
Resource: https://pfocr.wikipathways.org/

Genes (9):
- ARG1 (arginase 1)
- CCL2 (C-C motif chemokine ligand 2)
- IFNG (interferon gamma)
- HIF1A (hypoxia inducible factor 1 subunit alpha)
- CXCL10 (C-X-C motif chemokine ligand 10)
- VHL (von Hippel-Lindau tumor suppressor)
- CCL12
- POLI (DNA polymerase iota)
- PTEN (phosphatase and tensin homolog)
